Regulator (lncRNA or gene): NONHSAT101069
Species: Homo sapiens
Database: LncTarD

Positively regulated targets (1):
- TWIST1 (twist family bHLH transcription factor 1): Breast cancer, ceRNA(miR-129-5p), chemoresistance(+);cell migration(+);cell invasion(+);epithelial to mesenchymal transition(+); PMID 31444414
